Disease: photosensitivity disease
Species: Homo sapiens
Database: Rat Genome Database disease ontology annotations
Description: Abnormal responses to sunlight or artificial light due to extreme reactivity of light-absorbing molecules in tissues. It refers almost exclusively to skin photosensitivity, including sunburn, reactions due to repeated prolonged exposure in the absence of photosensitizing factors, and reactions requiring photosensitizing factors such as photosensitizing agents and certain diseases. With restricted reference to skin tissue, it does not include photosensitivity of the eye to light, as in photophobia or photosensitive epilepsy.
Identifier: DOID:3159
Synonyms: actinic dermatitis; Actinic Reticuloid Syndrome; Actinic Reticuloid Syndromes; Chronic Actinic Dermatitis; Photodermatitis; Photosensitivity Disorder
Parent terms: is a dermatitis; is a skin disease
Child terms with annotated genes: xeroderma pigmentosum (13); UV-sensitive syndrome (3); Kindler syndrome (1); photosensitive trichothiodystrophy (5); phototoxic dermatitis (1); Actinic Prurigo (1); UV-Induced Skin Damage (1); Sunburn (6)
Evidence codes: IAGP association of genotype and phenotype; IEP expression pattern

Genes annotated directly (2):
- BRD2 (bromodomain containing 2): susceptibility, IAGP PMID:16516380
- ELN (elastin): IEP PMID:18753059

Further genes annotated to more specific terms (26):
ASIP, CIROP, DDB1, DDB2, ERCC1, ERCC2, ERCC3, ERCC4, ERCC5, ERCC6, ERCC8, FERMT1, FZD6, GTF2H5, HLA-DRB1, MC1R, MMP9, MPLKIP, NFE2L2, POLH, TERF2, TP53, UVSSA, VDR, XPA,
XPC
